Organism: Homo sapiens
Source: Probes & Drugs

Targets (6):
- CYP3A4 (cytochrome P450 family 3 subfamily A member 4): biochemical pActivity 5.0
- CYP2C8 (cytochrome P450 family 2 subfamily C member 8): biochemical pActivity 5.02
- CYP2C19 (cytochrome P450 family 2 subfamily C member 19): biochemical pActivity 5.89
- CYP2C9 (cytochrome P450 family 2 subfamily C member 9): biochemical pActivity 5.28
- USP1 (ubiquitin specific peptidase 1): inhibitor; biochemical pActivity 8.42
- WDR48 (WD repeat domain 48): biochemical pActivity 8.42

Compound: USP1 inhibitor 38-P2
